# Gustatory areas, layer 6b

Organism: Mus musculus (genes given as human orthologs)
Source: Harmonizome dataset Allen Brain Atlas Adult Mouse Brain Tissue Gene Expression Profiles
Set type: tissue
Association: gene-tissue associations by differential expression of gene across tissues
Measurement: gene expression by in situ hybridization

High expression (740):
MRPL38, SDK1, CLEC7A, SERINC4, HS3ST2, NANOG, SYT8, B3GNT2, PGBD1, WDR4, C10orf90, SAMD7, GALNT14, ADD1, TYROBP, SNRPB2, GBP5, CLIC5, OR1S1, SPPL2C, SLC35F3, GNB4, LNX1, IFNK, GXYLT2,
METTL13, NETO2, VMP1, ZNF668, RTN1, RNF224, ST6GALNAC6, GAS2L3, CHST9, CAB39, IGSF21, PJA2, MSLN, ITGAD, GIT1, OR5A1, OPRK1, OR56A3, SERPINA7, CYLD, GPATCH1, CD47, PDE7B, PRPH2, P4HA1,
OR7C1, OTOS, POLR2K, FLRT1, POLL, INSYN1, POF1B, GRIPAP1, ADAM10, BMP8A, SREBF2, PRSS12, ZNF382, NAGK, GPR155, SSMEM1, MED22, RTN4, MLF2, GTF2H3, CHIT1, TMEM14A, CELA2A, SYT12, KRT80,
NOTCH1, INS, ADA, ABI2, ATG16L1, RUFY4, QTGAL, SFRP5, COCH, SF3B5, WRNIP1, PPP1R35, ADAD1, FAM78A, PDRG1, ACKR3, CCKBR, BET1L, LAMB3, FANCD2, SERINC2, TLE4, DPPA5, KREMEN1, RARB,
LRFN2, CACNG1, RMND5B, ZNF366, KCTD11, ME3, ITGA9, CZIB, CWH43, BATF2, MNX1, SLC24A2, SPTLC3, PRKAG1, UTP25, RUNX3, CTNNA1, GRPR, GFRA2, LKAAEAR1, NPAT, SH3GL3, STK32C, CPB1, YWHAB,
MERTK, C11orf97, GNAO1, GCNT2, ZNF317, NDFIP2, SNIP1, LPCAT4, GCM2, NPTX1, TRIM14, AOPEP, DZIP3, PSD, PXMP2, PYCR2, PTGS1, ATP2B2, GPR158, TWIST1, YPEL3, OR6B1, MEX3A, RBSN, TXNDC8,
KCNMB3, GASK1B, VPS8, MLLT10, RIPK1, PDGFA, HACE1, PIBF1, CYB5A, SERTAD1, HGFAC, FBXL3, ANKRA2, KLF14, NANOS2, NMUR2, SRR, CLSPN, RSPO2, SHPK, ARHGAP23, LZTR1, SHB, SQOR, CACNB1,
LMBRD2, RUNX2, LRRK2, DOCK3, FBXO48, BPIFB2, CTCF, PIP4K2C, TNFSF15, CASK, GNG2, AGK, TP53INP1, B3GALT2, TNPO2, CD3E, CLRN1, SLC25A14, ZCWPW2, ACTN4, C1R, PPP1CA, RTN4RL2, PTPRU, SLC36A1,
CD28, PRRT3, NEK7, KCNK2, PRPH, PPP1R9A, TRIM35, ATP6V1F, OTOA, ARF1, TAF7L, ITPA, ADRA2C, KLK9, POU2F2, RCCD1, RAB26, GPD2, DKC1, CPLX3, CIBAR1, GRINA, ADGRG6, ITGA5, MYOF,
GNG12, CRX, C1orf185, TLK1, CWC25, GAL3ST4, STK26, VPS53, BANF1, TMEM221, VPS54, NAA16, EID2, NLRP4, TGIF2LX, TBR1, MED11, INIP, ARL6IP5, XKR7, OTX1, NDUFC2, PABPN1L, IFT140, MRPL37,
NECAB3, SPIRE1, TWF2, GJB4, ZMAT5, CIT, CDK8, ESPNL, PSMD7, ATOH8, IL36B, CD2BP2, EPB42, SYNDIG1L, SLC50A1, VCPIP1, IGDCC3, TTC9B, IRGQ, KLF9, APOM, RGS11, DLGAP3, CLK2, SLC41A2,
DOK1, POU5F1, ADGRG7, TBC1D24, PCSK9, HTR2A, ST14, PDC, UTP4, FBXO43, CDIPT, AP2A2, FYRD1, SDK2, MTPAP, SYNJ1, SFT2D1, PHACTR1, HAS3, CHRND, PGAP1, TBC1D20, KEL, PDPK1, ASIC4,
KCNJ6, LARP1, SELENOO, GDF5, NGEF, SLITRK5, THAP11, SATB2, RASD2, PPFIA3, FBXL17, TNNC1, EFNA1, ITGA7, CDH9, PRKAR2B, KRIT1, NDST1, CYP2C9, KCTD10, PROKR1, CCK, DPM2, RDH12, AZIN1,
GABPB2, KHDRBS3, KISS1, CDC37, DDX19B, TMEM95, RNF207, CHMP1A, SLC35F1, AP3S1, UPF3B, ARHGAP25, HOXD13, CBR4, RCN1, ROCK2, NPY, PSPH, IRF5, WSB2, JAZF1, EXOC7, SCIN, OR10A2, YEATS4,
NEXN, PPP3CA, RNASE1, MCTP1, DUSP29, MTPN, GTSF1, KCNMB4, PPP2R2C, MINDY4, KLHL30, ADCK1, BCORL1, EPN2, TAGLN2, MED26, BMP3, TPM3, HAO2, HOXB2, ZNF226, ADCY2, OR51T1, PDIA5, BRIP1,
HAGH, VOPP1, OR10P1, RNF166, NBEA, SNX18, GNB5, SNRNP27, RAB3IP, FAM110D, EPHB6, MBD3, TTC7A, ZSWIM6, USP4, DKK3, SSBP3, RCE1, CHAC1, GPR21, CCN2, DAB2IP, PLEKHG5, DHX34, FAR1,
FIMP1, MEF2B, IFT46, DNASE2B, PDE1A, IGFBP4, COX15, EI24, MMS19, DIXDC1, CIPC, LRRC30, FER, CYB5D2, PTPRT, NFIB, ANAPC16, CACNB3, NUDCD3, RPS19BP1, PLXNA2, SLC30A7, NCALD, TSPAN3, SPG11,
UNC13D, CASZ1, WDR41, ZNF710, XPR1, MRGPRX3, SLC41A1, RIMBP2, KIAA1217, CYRIB, TMEM160, EID1, BRD7, PPP1R12A, FER1L5, ENTPD5, PRICKLE1, ISLR2, EXOSC6, SERPINA6, HEATR3, KLHL2, PPP1R9B, ATP5MF-PTCD1, TDRD5,
SPRY2, TSNAX, MOB3C, SLC25A44, TBC1D8, SH2D5, PDLIM1, FAM3B, AMZ2, ENC1, DRD1, LTO1, CEP15, RELL1, COPZ1, ANKLE2, AFG3L2, SUMO3, MIXL1, ZBED5, CCDC198, SPSB2, RALBP1, CIAO2A, PRADC1,
LRRC69, PNLIPRP2, NMT1, C12orf56, NPHP4, THRA, FBH1, TRAF1, PRXL2C, LMBRD1, GRM3, TELO2, FHL2, PADI1, RPA3, SRM, ZP3, PRKCI, ASGR2, OGFRL1, ABL1, NLN, ACVR1C, UNC93A, KCNS2,
KLK5, FBXL16, DOK5, AP1AR, DHX16, KIF23, P2RX7, IQCC, NKAPD1, ETV5, MBTD1, RLN1, MPV17, ARC, CEP55, RASGRP2, ACO1, PRKCB, DNAH14, KRT15, CNOT7, STIM2, TFDP1, MMADHC, CLCN3,
SEC13, OSBPL8, VPS13A, GPRIN3, SERPINA9, LPAR2, LOC100129924, ARL1, LCN10, RGS12, DDA1, RALY, PDZK1IP1, C2orf68, GDF1, BEND7, SEMA4F, MED10, PPP6R1, WDR76, ANKRD33B, ACTG2, TFIP11, CLDN17, TACR1,
RNF130, PRSS33, NNMT, BRSK1, SLC68A1, PRRC1, IVNS1ABP, FAT3, MAMSTR, ATF6, ACAP3, JCAD, GIPR, SLK, MEAF6, PLAUR, SEPTIN7, ZBTB43, YAP1, CFAP276, SDF2L1, OPN1SW, CCNG2, ZNF672, ULBP1,
ALG14, DUSP18, SIGLEC10, LPIN3, TSPYL1, SGTB, P4HA2, MAPK8IP1, ACTN1, LPL, RNASE10, P4HB, SERTAD2, OR52B2, CAPN15, PGLYRP3, ZNF180, PHF21B, KIAA0319, STXBP5, ZNF641, LIPK, PPIA, FRMD8, ZBTB17,
TMEM256, CDK9, RIPOR1, QTMAN, BEST1, TRIM72, TVP23B, IL17A, LGALS3, TRIQK, WDR38, ALDH1B1, ZNF524, WBP11, KCNT2, ATP6V1E1, ANKRD17, TMEM255B, HMG20A, RIPK2, ASPG, ILF2, HNRNPR, ALKBH8, C12orf71,
AFG1L, C10orf53, ZFAND4, PKDREJ, CADPS2, PRSS23, DKK2, OSMR, ACY1, SLC35F4, FAT1, DOCK4, NPEPL1, OSBPL11, TMEM39B, RNF167, RNASEL, HGF, ZRANB3, TAAR5, TEX12, SLC25A13, GTF3C1, FNDC3A, RIGI,
TRPV2, TBATA, CFAP91, POLR1D, ACOXL, TSC22D2, MEF2D, CLCA4, AGA, PCDHA7, RNF168, PPP1R1A, H2BC7, OR13D1, ARFGAP3, KIAA1191, BRSK2, PPAN, THADA, SCAI, ATP13A3, AP4S1, MICAL1, STRA8, GPD1,
HOXB3, ZBTB39, NTNG2, ACTG1, PRSS16, ZNRF2, KIF17, CCL21, TFDP2, CSF3R, SP110, INF2, FAM110C, TCAF1, FBXW9, LDLRAD4, TAF9, LIN28B, CEP250, LTN1, RXFP1, TTLL11, GNAL, PPP2R1B, CPNE4,
BMERB1, TRAPPC6B, PPME1, MMGT1, GPBP1L1, SOX30, NECAB2, MMD, EIF2S1, LGI1, TAX1BP3, SYNPR, FBXO27, ARHGEF7, BZW1, HARBI1, JPH1, DRC9, MACROD2, GNG10, SEL1L, FBXO16, SMOC2, CIMAP1A, TET1,
GLYCTK, ANGEL2, ASIC5, MARCHF6, MISP, RBM44, PCDHA13, NEURL2, RALA, FDX1, GASK1A, PCP4, TANC2, COA3, ZNF236

Low expression (728):
VWA5A, PCDHB1, CDC7, CHAD, TAFA4, VPREB3, TIE1, ZBTB7B, SPINK8, C19orf38, CECR2, FAU, TTC4, HYLS1, ODAD1, CRLF2, PIERCE2, FAM168B, GUCY2F, CABP4, TNXB, ORAI1, NXNL2, PIP4P1, B3GNT5,
TRIM56, TMIGD1, ARHGEF26, TEX11, VAMP1, SLC38A4, TYK2, RERE, SMAD6, PAPPA, FAM89B, SAMD4A, IL31RA, SFRP2, TEX55, GSX2, APOBEC3B, EPYC, PNPLA3, CCND3, HDC, SMG1, TMEM106C, NOTCH2, ALDH9A1,
VCP, TMEM145, SPTSSB, DDX55, PARVA, CHTF18, MOGAT1, ZNF558, SNX4, NLRP3, CDHR2, DPYSL2, IRS2, TMEM80, CAMK2D, ODF2, HENMT1, TSPAN6, CIZ1, AHCYL2, LMBR1L, SLC47A1, ZNF24, ABCA12, APC2,
SGSM3, DPYD, WDR31, KLC4, DNAJC27, TTC38, POU4F1, AGXT2, PRKCSH, SPARCL1, FAN1, PRPS2, PACSIN2, MAP3K20, PDIA6, SLC39A12, CMAS, TTLL1, MASP2, MRAP2, ASB9, TIMP2, TASL, PALMD, PCDH10,
COLEC11, GPR149, TOPBP1, TMX1, SPINT2, SNCG, OAT, KCTD8, ARL14, KNDC1, CSF2RA, COXFA4L2, NID1, ACBD7, VPS35L, TINAGL1, FADS2, MOGAT2, ATP1B2, ARRDC1, DISP2, PRND, CGNL1, TMEM184B, UNC13C,
CCKAR, KCNN3, FAM228B, MROH7, RHPN1, SASS6, SMOC1, BSDC1, SLC35B2, SECTM1, OCSTAMP, CD247, STYXL2, ST6GALNAC3, PIGT, OR4N5, TMX4, HORMAD1, PRODH2, TMEM14C, IFT172, TST, STMN2, PRRX2, ANO2,
ZMPSTE24, STAT3, BTBD3, PRKAG3, NOP9, NDRG3, TNFRSF13C, PPIB, C2orf42, LOC728392, TNRC6A, OR13A1, MT-ND3, VSIG10, KIRREL2, RUSF1, RCL1, RHEBL1, ENSA, SLC29A4, SLC44A4, JUN, PKD2L1, PLPP2, NUDT4,
FAM193A, CMTM8, PRUNE2, EXOC3L2, PAH, PLA2G7, DNLZ, XAB2, CPNE1, TRAP1, SMPD2, SGCG, ENDOG, DRAP1, CARMIL3, LY96, ARPC2, TMEM62, LRP2BP, LCT, MAPKAP1, ERICH6B, SYNE2, MC3R, TBC1D25,
BEX3, C6orf163, CTRC, FABP6, CYP2E1, TMEM252, CEP41, NCCRP1, CTNNAL1, IGSF3, RANBP17, GPX7, SSBP1, NFKBID, CDC50B, C4orf46, TXNRD1, FANCC, FCHSD2, MACROH2A2, PCBD2, ADCYAP1, PCDHGA6, ZNF627, CIDEB,
IL1R2, FABP12, TSSK4, TJP3, RTKN2, IVD, GRHL2, OR11A1, KCNB2, TAS2R41, DTD2, BEND6, PREX2, SPR, SETD1A, VARS1, PHF2, POLK, PMM1, STON1, ACTR5, ZNG1A, TRIM40, ARL5A, EPCIP,
NOL3, ISYNA1, USP21, GDAP1L1, RRH, LEMD2, LCP2, HBEGF, N4BP2, MRPL19, MTM1, ACTRT2, LYRM1, KRT81, HOXB6, KIAA0040, POU2F1, NICN1, COL4A6, TPRA1, TLCD3B, KIAA0513, C17orf58, MMP15, STYXL1,
MAP3K4, RBM27, CYP2C18, TRIM68, LIG3, CAPRIN2, BICRA, NRSN1, SUFU, KLRG2, GALE, ZSWIM9, PODXL2, ARFIP1, ANKRD22, ATP6V1B2, RARRES2, SAMD10, LUC7L2, ODF2L, KLHL31, SPDYA, SLC13A3, TFCP2, MCC,
TMCO5A, NDUFAF7, TFAP2E, GJB5, PAFAH1B3, TTLL7, REEP5, PRXL2B, CLUH, PRPF38B, SRP19, RAB3GAP2, HMGA1, HSPE1, CUL4B, IQSEC1, PHLDA1, GOLGA5, PIK3AP1, FCGR2A, FNBP1, SGMS1, CHRNA3, INCENP, BRD8,
RTRAF, CBR1, CLEC4D, CAVIN2, CD46, EPO, ARHGAP6, AEBP1, TRIP4, STX18, KLC1, PBXIP1, FBXO41, CRYBG1, LPAR6, RANBP1, VIM, RING1, LAPTM4A, PTPRC, TAF9B, TAOK2, GABPB1, RAPGEF6, THUMPD1,
NPFF, FAM13C, AGO2, CTF1, CD36, OR51B6, PRXL2A, RBM8A, RPS17, SRPRA, ZCRB1, HTRA2, PLXNB2, EVA1A, ZXDC, KIAA2013, MSX1, DRC7, LMX1B, XCL1, ST8SIA1, DAAM2, OR13J1, TMPRSS11F, CHAF1A,
TM9SF4, DRAXIN, POLR2H, ERI2, SYTL3, CARS1, PPP4C, TREML1, AMACR, LNPEP, ANTKMT, HERC3, FTCD, NOAZFP, IL13RA1, UBXN2A, MRPS15, DDRGK1, JUNB, HNRNPD, PCID2, CITED1, CASP16P, NDN, CTDSP1,
DIO1, TUBB3, GPRC5B, CYP4F12, MRPL10, SRSF11, STAT1, ARHGAP36, CLDN4, PAK1, ICAM2, PIEZO1, ANKRD33, ZNF688, ITGB5, ZFP91, TMEM87B, IZUMO3, VEGFB, SDC4, SFT2D2, OR7C2, MAGED2, HMGCS2, ZC3HAV1,
CLASP1, ZBTB49, SLC2A1, CCDC93, LARP7, TMEM106A, CLK3, TADA3, KPNA4, SRMS, CBLIF, RASA1, RAD17, ACACB, KAT5, FYB1, CAVIN4, SULT1C3, EFR3B, RUSC1, PROP1, LETM2, ATP11C, UCP2, SAT1,
HORMAD2, SPG7, GNL2, AGBL1, SERP1, B4GALNT2, FBXW10, GUCD1, IL27RA, RNF170, MICALL2, D2HGDH, TSC22D1, NDOR1, UQCRFS1, RAB9B, BLMH, CSK, SLC15A3, NKIRAS2, TSPAN8, GJB6, LYRM4, LMTK1, TOM1L2,
TAS2R46, RRP1B, CCDC9B, ARHGAP12, MFNG, CEPT1, PNMA8B, COX4I1, CCDC92, PLPP5, ZNF750, SMARCA4, DNAJC5G, COTL1, SMTN, GJA1, CCDC89, CREB3L1, STON2, WDR35, RBPMS2, FGD5, SRPRB, RPS7, PGGHG,
RBM34, PRSS42P, USP8, TMEM35A, EME1, RPS6KB2, BICC1, FIGNL1, RBL2, ANKRD29, STIP1, ZFP30, LEO1, FLYWCH2, SLFNL1, STPG4, INSL5, TRAF5, ITGA6, ZC2HC1B, UBE2T, HTR4, HAO1, MPI, LPIN1,
C1orf54, VAT1L, PHYKPL, SELENOV, LTBP1, MSRB3, PDE6A, ATP8B1, ZSWIM5, FZD8, USP6NL, CGRRF1, RANBP10, FYTTD1, TRPM3, SPAG1, MAB21L2, GPX2, TNFRSF12A, SBNO2, TMEM204, ATP11A, FBP2, ZNF23, DGCR2,
DIS3, LRRC72, SMTNL2, SLC20A2, PDE1C, CDC42EP5, NCR1, CFAP161, SOWAHB, GPHA2, N4BP1, SLC25A34, CRYGD, PRLR, SKIDA1, GALNT7, TMEM107, PFDN4, AFF1, TMEM61, LHX4, GMPS, ALPK3, TSEN2, TMPRSS12,
TREML2, ADGB, ANKRD52, PKP2, SURF1, HSD17B13, SPAG7, GDF11, MCM6, ANK1, ERAS, HLA-DQA1, PIGZ, CACFD1, CCL25, DCP1B, PRDM16, ABAT, TTPA, CNTNAP2, FCF1, CHD1, OBSCN, TPCN2, CMC2,
GP6, S100A14, GADD45GIP1, LAMP1, RASSF8, CELSR3, SIRT1, SAYSD1, PRKN, IL17RB, ITIH5, PYGO2, DYDC1, SPARC, SBK3, UBN2, UTS2B, SMC5, PRDM6, PPM1N, DNAH11, IPO8, PGLYRP1, PGGT1B, INO80D,
DENND1B, CP, NR1H3, RICTOR, MIER1, ARL10, JAG2, SEPTIN10, CLK1, VPS26C, CDKN1A, SLC38A2, NDRG2, SLC34A3, CPLANE1, RBPMS, SLC25A39, CLIC6, TIMP3, MAOA, CADPS, WNT2B, YWHAQ, SLC46A1, PAK4,
GPC4, HECTD2, ABCC8, RBM6, PANK4, C1QL2, HYCC1, MTHFR, UTF1, LY86, FRAT2, ERVFRD-1, SYAP1, C9orf72, CCDC47, KCNE3, UBQLNL, RESP18, THG1L, AQP4, SPECC1, ATP1A2, NHSL1, HNRNPH3, HMGXB4,
SNX9, PPP2R5B, UPK1B, TMED6, BYSL, GABARAP, CDH3, CPED1, EIF2AK4, TESK1, ICMT, FN1, ACP2, GFAP, IDO1, SWSAP1, HLX, SYMPK, SLC1A4, C8B, KLHL9, HAP1, CDKL4, DOCK6, ZNF182,
AGO1, KCNE2, CHORDC1, BCAN, RFX3, SDAD1, TRIM38, MIDEAS, CYB5D1, MLC1, CWF19L2, ARRB2, SLC44A3, LHX9, EDN2, AK1, SACK1C, WNT6, OR2C1, IMPDH1, C19orf47, TMEM102, NGRN, MYCBPAP, PFKL,
UBASH3A, DFFA, PDE6B
